# ooplasm

Organism: Rattus norvegicus
Source: Gene Ontology annotations
Aspect: cellular component
Evidence codes: IDA direct assay; IEA electronic annotation; ISO sequence orthology

The cytoplasm of an ovum.

Genes annotated directly (4):
- Hsp90ab1 (heat shock protein 90 alpha family class B member 1): located in, IDA PMID:19022436
- Padi6 (peptidyl arginine deiminase 6): is active in, IEA; ISO
- Pgam1 (phosphoglycerate mutase 1): located in, IDA PMID:1314249; IEA
- Pgam2 (phosphoglycerate mutase 2): located in, IDA PMID:2158448; IEA

Further genes annotated to more specific terms (4):
- Khdc3 (KH domain containing 3, subcortical maternal complex member)
- Nlrp5 (NLR family, pyrin domain containing 5)
- Ooep (oocyte expressed protein)
- Tle6 (TLE family member 6, subcortical maternal complex member)

Identifier: GO:1990917
Parent terms: is a cytoplasm
Child terms with annotated genes: cytoplasmic lattice (5)
